Gene list: PDE6H
Species: Homo sapiens
Database: Harmonizome dataset Pathway Commons Protein-Protein Interactions
Description: phosphodiesterase 6H, cGMP-specific, cone, gamma. This gene encodes the inhibitory (or gamma) subunit of the cone-specific cGMP phosphodiesterase, which is a tetramer composed of two catalytic chains (alpha and beta), and two inhibitory chains (gamma). It is specifically expressed in the retina, and is involved in the transmission and amplification of the visual signal. Mutations in this gene are associated with retinal cone dystrophy type 3A (RCD3A). [provided by RefSeq, Mar 2010] (NCBI Entrez Gene Database, 5149)
Link: http://www.ncbi.nlm.nih.gov/gene/5149
Set type: interacting protein
Association: protein-protein associations from low-throughput or high-throughput protein-protein interaction data
Measurement: association by data aggregation

Genes (7):
APP, CNGA3, CNGB3, GNAO1, GNB5, RGS9, RGS9BP
